# Alpha-thalassemia-myelodysplastic syndrome

Organism: Homo sapiens
Source: Orphanet rare diseases and associated genes

An acquired form of alpha-thalassemia characterized by a myelodysplastic syndrome (MDS) or more rarely a myeloproliferative disease (MPD) associated with hemoglobin H disease (HbH).

Associated genes (1):
- ATRX (ATRX chromatin remodeler): disease-causing somatic mutation(s)

Identifier: ORPHA:231401
Parent terms: is a Syndrome with alpha-thalassemia as a major feature
